behavioral response to cocaine (GO:0048148)
Rattus norvegicus, miEAA, GO Annotations indirect mature

microRNAs (8):
- rno-let-7d-5p
- rno-miR-10b-5p
- rno-miR-124-3p
- rno-miR-134-5p
- rno-miR-206-3p
- rno-miR-376b-5p
- rno-miR-7a-5p
- rno-miR-7b
